negative regulation of skeletal muscle satellite cell proliferation
Sus scrofa, Gene Ontology annotations

Any process that stops, prevents or reduces the frequency, rate or extent of satellite cell proliferation.

Identifier: GO:1902723
Synonyms: down regulation of satellite cell proliferation; down-regulation of satellite cell proliferation; downregulation of satellite cell proliferation
Parent terms: is a regulation of skeletal muscle satellite cell proliferation; is a negative regulation of skeletal muscle cell proliferation
Regulates: negatively regulates skeletal muscle satellite cell proliferation
Aspect: biological process
Evidence codes: IBA biological aspect of ancestor; IEA electronic annotation; ISS sequence or structural similarity

Genes annotated directly (4):
- EPHB1 (EPH receptor B1): involved in, IEA
- AKIRIN1 (akirin 1): involved in, IBA; IEA
- MSTN (myostatin): involved in, ISS
- SIX5 (SIX homeobox 5): involved in, IEA
